MYCN (MYCN proto-oncogene, bHLH transcription factor)
Homo sapiens, ChEA3 tissue library, upper GI

Content: genes co-expressed with the factor in samples of this tissue

Co-expressed genes (300):
PPP1R2P4, ARMC12, CTD-2213F21.1, ST13P21, DNM1P34, RLBP1, TMEM132C, RPS2P4, OR7E104P, GOLGA8T, RTP4, GLUD1P3, EGFLAM, RPS3AP42, RP11-56B16.2, C9, RP11-228M15.1, RP11-638L3.4, CDH19, RANBP6, TRPC4, PTPDC1, EIF4A1P2, EXOC8, SCN9A,
MRGPRF, ST3GAL6, DDX11L9, NEURL3, ZMAT1, RIMBP3B, TIPE3, PZP2P, C1QTNF9B, THAP10, ARHGEF1, RBL1, MPZ, PRADC1, TERF1P4, TXNDC16, FAM86B1, FAP, SYN3, AC027612.3, C11orf24, STK11IP, ARID2, SASS6, SYT10,
RIMBP3, ASL, SMIM5, STAC, ERLEC1P1, LRRC45, ZNF35, COLQ, OLFML2A, TFB1M, LCK, PCDHGC3, CTNNAL1, RP11-382A20.3, ST3GAL5, CTXND1, GYG2, DIP2C-AS1, CYP2U1, MEGF10, IFT81, COL20A1, OCA2, AC006014.8, HDX,
RPS4XP16, RPS4XP1, ADGRF3, PRAMEF19, LRRTM4, ASIC3, RPL27AP, ADGRG6, MYO3A, TRIB2, SLC35G2, ZNF81, AC007326.1, KCNQ2, ZRANB1, RP11-791G16.2, LRRN3, MCRIP2P1, YY1, RASGRF1, RNASEH2A, BTK, RFX5, SIX5, THUMPD1,
MCOLN1, LPL, TMEM50B, VDAC1P8, BFAR, HIF3A, TENM3, GLB1, RP11-389O22.4, KCNH8, DLX1, MTCO2P2, RP11-727A23.1, ATP2A1, ULK4P1, GRIA4, SLITRK1, GOLGA8N, TCF4, SLC39A8, SNX16, HEY2, CELF6, FAM156A, FAM241B,
RNF26, USP49, PDE6C, MED9, NCOA2, ATP1A2, APPL2, COG5, RP11-83A24.1, VSTM2B, RPL9P18, EEF1DP2, UBE2L3, NCAM1, GLUD1P2, GPR83, PON3, CACNB2, GUCY1A2, PPOX, BPI, ABI2, RPL21P1, RBFA, ARSF,
GALNT16, ARID1A, ZNF669, SEC61A2, PCCA, SLC38A3, CCDC127, RP11-1023L17.1, RP11-402J6.3, CAPN5, GTF2H4, ASAP1, IKZF4, LYLDT1, CSTL1, SLC19A1, RP11-844P9.2, CTB-134H23.2, MCHR2, USP6, IQSEC3, IPO9, FRRS1L, ZNF345, DPY19L4,
TBX3, C15orf61, UNC119, SYT9, LRRC37A7P, ZCCHC17, PRKAB2, RFPL1, SLCO5A1, RP11-226E21.4, SLC25A17, NUTF2P6, LRRC8B, NFATC3, UBBP1, HAND2, PHB1P4, EEF1E1-BLOC1S5, CH17-53B9.2, ULK4P3, QKI, BLACE, ITGB1P1, FBXO41, SLC16A12,
DPF3, CDH12, NSFL1C, AC213203.1, RUSC1, PTPRZ1, PHB1, HARS1, SMU1, ITGA4, GNRHR, CTB-47B8.1, MYH2, TMEM201, HUS1B, PHTF1, WDR17, VPS33B, ANKRD23, TGIF2, NUDT3, PPIL4, MACROH2A1, STARD3NL, JARID2,
PTN, GVQW1, FBLN2, SLC7A14, PPP1R3E, GTPBP2, ACBD6, HNRNPCP7, RP11-624J6.2, RP1-37E16.12, RAB30, POM121L9P, STRIP1, RPL23AP21, ELAVL3, KIF28P, FYN, JAZF1, MIPEPP3, NPAP1P2, ZNF512, SCN2A, CARD14, PXDN, GFOD3P,
ZDHHC2, MPV17L2, CADM3, MRPS31P5, CDH2, RP11-462B18.1, RP11-434D12.1, CDR2L, AC011043.1, CHD5, IVNS1ABP, EMP2, ABCB1, PPP1R2, TMEM265, RPS15P5, RP11-361M4.1, GGNBP2, TFAP2A, GOLGA7B, ENO2, RHBDD3, PIGX, C11orf98, CSPG4P5,
KCNC2, KAZN, DPYSL3, SSUH2, RPL7P44, RP11-384K6.6, NOL12, TMEM243, FBXO22, PTMAP3, ACOX2, ZNF575, SLX1A, METTL23, RP4-809F18.1, CHL1, TAT, LMTK1, FAM50B, ASPSCR1, RP11-455G16.1, ATF7IP2, RNF170, MINDY1, BET1L
